Disease: Tietze's syndrome
Species: Drosophila melanogaster
Database: Alliance of Genome Resources disease annotations
Description: A cartilage disease that is characterized by localized tenderness and non-suppurative swelling, typically associated with the 2nd or 3rd costal cartilages unilaterally caused by inflammation of one or more of the costal cartilages and that has symptom anterior chest pain.
Identifier: DOID:14021
Synonyms: costal chondritis; costalchondritis; costochondral junction syndrome; costochondritis; slipping rib syndrome; Tietze's disease
Parent terms: is a cartilage disease; is a syndrome
Evidence codes: IEA electronic annotation

Associated genes (1):
- Mitf (mitf): implicated via orthology, IEA based on MITF (Hsa)
